GO0009635 response to herbicide
Homo sapiens, miEAA, miRWalk GO mature

microRNAs (8):
- hsa-let-7f-5p
- hsa-miR-1-3p
- hsa-miR-106a-5p
- hsa-miR-16-5p
- hsa-miR-19b-3p
- hsa-miR-30a-5p
- hsa-miR-335-5p
- hsa-miR-7-5p
